# Natural killer cell

Organism: Homo sapiens
Source: miEAA, Published cell specific mature

microRNAs (2):
hsa-miR-4505, hsa-miR-876-5p
